Gene list: MP_ABSENT_PANCREAS
Species: Mus musculus
Database: MSigDB 2026.2.Mm, Mammalian Phenotype Ontology
Description: absence of the organ that secretes pancreatic juice into the duodenum and secretes glucagon and insulin into the bloodstream
Exact source: MP:0003655

Members (5):
Pdx1, Sox17, Ptf1a, Rdh10, Tmem248
